Transcription factor: PRDM16 (PR/SET domain 16)
Species: Homo sapiens
Database: ChEA3 tissue library, prostate
Content: genes co-expressed with the factor in samples of this tissue

Co-expressed genes (300):
FAM167B, HES5, GABRD, AKR7A3, UBL4B, CALML6, KIF17, GJA4, RSPO1, GIPC2, TEX38, CCDC163, TAFA3, SYT6, CFAP57, DISP3, COL24A1, CHD5, CFAP276, TNNI3K, SLC45A1, AKR7L, LURAP1, GPR3, DMBX1,
FAAHP1, FAM110D, C1QTNF12, RAB42, SPAG17, DIRAS3, PERM1, CIROZ, PLPPR4, TMEM240, BMP8A, MMP23B, EVA1B, RP11-490K7.4, SCNN1D, IL23R, CLCNKA, TEKT2, FTH1P1, FCN3, ST6GALNAC3, TFAP2E, BCL2L15, TNFRSF4, OXCT2,
EXTL1, ANO7L1, KANK4, SLC30A2, CORT, RP5-1052I5.2, SLC25A34, CCDC17, GLIS1, BMP8B, PLA2G5, CD164L2, SMIM1, CPLANE2, TBX15, HCRTR1, FAM43B, DCDC2B, RP4-740C4.5, ZSWIM5, WNT4, CSMD2, MDS2, ZBTB48, FAM229A,
MMEL1, BEND5, SPATA1, CCDC24, ST3GAL3, ZNF684, GPX7, SYPL2, RP4-635E18.9, FOXO6, UBE2FP3, PPM1J, ZFP69, BEST4, TIE1, TSSK3, IAPP, TMIGD3, RP5-1056L3.3, AZIN2, FPGT-TNNI3K, RPS15AP10, ZMYND12, RHCE, RP11-767N6.2,
RP11-570L14.1, RP11-58A11.2, NPPA, SLC2A7, CTRC, TAL1, RHBG, ARMH1, ATXN7L2, TLCD4-RWDD3, ABCA4, DYNLT4, RP11-486B10.4, ANKRD13C-DT, GFI1, MKNK1, TMEM61, GRIK3, ANKRD65, SLC66A1, FNDC5, IL12RB2, MTMR9LP, CFAP144, SLC5A9,
ZSCAN20, GPR61, MUTYH, MORN1, C1orf159, ZNF691, CYP4Z1, EFCAB7, CNKSR1, SLC6A17, ADORA3, PLEKHN1, PPIEL, MASP2, ELOCP19, AGMAT, RBP7, C1orf50, AMIGO1, ZBTB17, SVBP, ZYG11A, MCOLN2, DIO1, KCNA2,
KCNA3, GPATCH3, CD101, TRIM62, OVGP1, SLC24A2, ZFP69B, IQCC, SLC35E2A, OSCP1, EPHX4, SYDE2, IFNLR1, DNAI4, KCNQ4, ARHGEF10L, NCMAP, HES4, TNFRSF18, TTLL10, S1PR1, OLFML3, CASP9, SLC16A4, RP5-1115A15.2,
RP11-231P20.2, ADGRL4, MIIP, MOB3C, TAS1R3, TAS1R1, PARS2, HPCA, AUNIP, ZNF683, CCDC28B, RP11-345P4.6, CZIB, TRIM45, FBXO44, IL22RA1, EXO5, TP73, SLFNL1, ZNF362, RP5-864K19.6, TMEM39B, HSPE1P27, CELA2A, ZNF593,
FBXO48, CFL1P6, SHISAL2A, HTR1D, EPHA8, RP11-465B22.3, HMGCL, BDKRB1, AC008759.1, TMEM234, PAFAH2, TNFRSF14, ZMYM6, AMY2B, KTI12, STPG1, GJA9, PEX14, PRSS40A, DMAP1, AP4B1, RHBDL2, MATN1, HEYL, TRNAU1AP,
ELAVL4, UBXN10, TNFRSF8, IGSF21, AK5, CROCC, MTFR1L, CFAP74, RNF220, HPDL, RP11-184I16.3, AC090154.1, FHL3, CELA2B, CASS4, AKNAD1, RP11-475E11.9, RP11-244H3.4, RP4-654C18.1, CC2D1B, HSPE1P10, DFFB, KAZN, SNIP1, HTR6,
MED18, LDLRAD2, SLC1A7, CACHD1, LDLRAP1, TSLIG1, ATG4C, MECR, DHDDS, MPL, FHAD1, DNASE2B, ZNF215, GTF2IRD2P1, THAP3, RWDD3, ERICH3, CIMAP3, INTS11, RP5-882O7.1, NECAP2, FAM178B, TOE1, TRIT1, RP11-201O14.2,
ST7L, DDX11L9, CARM1LP, PLA2G2D, MAP3K6, HMGB3P10, CLCN3P1, ADGRB2, RP4-631H13.6, PHTF1, IARS2P1, CROCCP2, DYNLT5, RP11-132G19.3, HYI, RAVER2, C1orf216, DRAXIN, UNC45B, PANK4, FRRS1, NPHP4, CENPS-CORT, RP11-157D18.2, VDAC2P3
